Regulator: NR4A1 (nuclear receptor subfamily 4 group A member 1)
Organism: Homo sapiens
Source: RegNetwork

Targets (43):
- AKT1 (AKT serine/threonine kinase 1)
- ARHGEF10L (Rho guanine nucleotide exchange factor 10 like)
- ATXN1 (ataxin 1)
- BABAM2 (BRISC and BRCA1 A complex member 2)
- BCL2 (BCL2 apoptosis regulator)
- BCL2A1 (BCL2 related protein A1)
- BCL2L10 (BCL2 like 10)
- CCNA2 (cyclin A2)
- CDKN1B (cyclin dependent kinase inhibitor 1B)
- CYP11A1 (cytochrome P450 family 11 subfamily A member 1)
- CYP17A1 (cytochrome P450 family 17 subfamily A member 1)
- E2F1 (E2F transcription factor 1)
- EP300 (EP300 lysine acetyltransferase)
- FASLG (Fas ligand)
- FXYD3 (FXYD domain containing ion transport regulator 3)
- GADD45GIP1 (GADD45G interacting protein 1)
- HIF1A (hypoxia inducible factor 1 subunit alpha)
- HSD3B2 (hydroxy-delta-5-steroid dehydrogenase, 3 beta- and steroid delta-isomerase 2)
- KAT2B (lysine acetyltransferase 2B)
- MAPK1 (mitogen-activated protein kinase 1)
- MAPK7 (mitogen-activated protein kinase 7)
- MDM2 (MDM2 proto-oncogene)
- MED1 (mediator complex subunit 1)
- MMP2 (matrix metallopeptidase 2)
- NCOA1 (nuclear receptor coactivator 1)
- NCOA2 (nuclear receptor coactivator 2)
- NCOA3 (nuclear receptor coactivator 3)
- NCOR2 (nuclear receptor corepressor 2)
- NR4A1 (nuclear receptor subfamily 4 group A member 1)
- PML (PML nuclear body scaffold)
- RNF7 (ring finger protein 7)
- RPS6KA1 (ribosomal protein S6 kinase A1)
- RPS6KA3 (ribosomal protein S6 kinase A3)
- RPS6KA5 (ribosomal protein S6 kinase A5)
- RPS6KA6 (ribosomal protein S6 kinase A6)
- RXRG (retinoid X receptor gamma)
- SERPINE1 (serpin family E member 1)
- STAR (steroidogenic acute regulatory protein)
- TIMP2 (TIMP metallopeptidase inhibitor 2)
- TNF (tumor necrosis factor)
- TP53 (tumor protein p53)
- VHL (von Hippel-Lindau tumor suppressor)
- YWHAZ (tyrosine 3-monooxygenase/tryptophan 5-monooxygenase activation protein zeta)
